# Hypoplasia of the pharynx

Organism: Homo sapiens
Source: Human Phenotype Ontology gene annotations

Underdevelopment of the pharynx.

Genes with this phenotype in their diseases (1):
- TCOF1 (treacle ribosome biogenesis factor 1): Treacher Collins syndrome 1 (OMIM:154500)

Identifier: HP:0009555
Synonyms: Decreased size of pharynx; Underdevelopment of pharynx
Parent terms: is a Abnormal pharynx morphology
